Organism: Rattus norvegicus
Source: miEAA, miRTarBase mature

microRNAs (1):
rno-miR-107-3p

microRNA set: Cpt1a
